Organism: Homo sapiens
Source: MSigDB 2026.2.Hs, GO biological process

Members (23):
- ANXA1 (annexin A1)
- BRD2 (bromodomain containing 2)
- BRD4 (bromodomain containing 4)
- CCL19 (C-C motif chemokine ligand 19)
- CD80 (CD80 molecule)
- CD86 (CD86 molecule)
- EP300 (EP300 lysine acetyltransferase)
- GPR65 (G protein-coupled receptor 65)
- IL12B (interleukin 12B)
- IL12RB1 (interleukin 12 receptor subunit beta 1)
- IL18 (interleukin 18)
- IL23A (interleukin 23 subunit alpha)
- IL23R (interleukin 23 receptor)
- MALT1 (MALT1 paracaspase)
- MIR21 (microRNA 21)
- NFKBID (NFKB inhibitor delta)
- NFKBIZ (NFKB inhibitor zeta)
- NLRP3 (NLR family pyrin domain containing 3)
- OPA1 (OPA1 mitochondrial dynamin like GTPase)
- PRKCZ (protein kinase C zeta)
- RARA (retinoic acid receptor alpha)
- SOCS5 (suppressor of cytokine signaling 5)
- TNFSF4 (TNF superfamily member 4)

Set: GOBP_POSITIVE_REGULATION_OF_T_HELPER_CELL_DIFFERENTIATION
positive regulation of T-helper cell differentiation
Exact source: GO:0045624
